double-stranded methylated DNA binding
Xenopus laevis, Gene Ontology annotations

Binding to double-stranded methylated DNA. Methylation of cytosine or adenine in DNA is an important mechanism for establishing stable heritable epigenetic marks.

Identifier: GO:0010385
Parent terms: is a double-stranded DNA binding
Aspect: molecular function
Evidence codes: IEA electronic annotation; ISS sequence or structural similarity

Genes annotated directly (1):
- mecp2.S (methyl-CpG binding protein 2 S homeolog): enables, IEA

Genes annotated directly: enables, ISS (4):
egr1.L, egr1.S, wt1.L, wt1.S
